Phenotype: resistance to chemicals: decreased (lanthanum(3+))
Species: Saccharomyces cerevisiae S288C
Database: Saccharomyces Genome Database phenotype annotations
Parent terms: is a resistance to chemicals: decreased

Genes whose perturbation gives this phenotype (277):
- ADE16: null, homozygous diploid, systematic mutation set PMID:36188298
- AGE2: null, homozygous diploid, systematic mutation set PMID:36188298
- AIM24: null, homozygous diploid, systematic mutation set PMID:36188298
- AIM29: null, homozygous diploid, systematic mutation set PMID:36188298
- ALE2: null, homozygous diploid, systematic mutation set PMID:36188298
- ALF1: null, homozygous diploid, systematic mutation set PMID:36188298
- ALG3: null, homozygous diploid, systematic mutation set PMID:36188298
- ANK1: null, homozygous diploid, systematic mutation set PMID:36188298
- APT2: null, homozygous diploid, systematic mutation set PMID:36188298
- ARL1 (Arf family GTPase ARL1): null, homozygous diploid, systematic mutation set PMID:36188298
- ARL3: null, homozygous diploid, systematic mutation set PMID:36188298
- ARO2: null, homozygous diploid, systematic mutation set PMID:36188298
- ATG22: null, homozygous diploid, systematic mutation set PMID:36188298
- ATG26 (sterol 3-beta-glucosyltransferase): null, homozygous diploid, systematic mutation set PMID:36188298
- AYR1 (acylglycerone-phosphate reductase): null, homozygous diploid, systematic mutation set PMID:36188298
- BBC1: null, homozygous diploid, systematic mutation set PMID:36188298
- BCS1: null, homozygous diploid, systematic mutation set PMID:36188298
- BIT2: null, homozygous diploid, systematic mutation set PMID:36188298
- BNI1 (formin BNI1): null, homozygous diploid, systematic mutation set PMID:36188298
- BNI5: null, homozygous diploid, systematic mutation set PMID:36188298
- BRE5: null, homozygous diploid, systematic mutation set PMID:36188298
- BRP1: null, homozygous diploid, systematic mutation set PMID:36188298
- BRR1: null, homozygous diploid, systematic mutation set PMID:36188298
- CAF130: null, homozygous diploid, systematic mutation set PMID:36188298
- CAF20: null, homozygous diploid, systematic mutation set PMID:36188298
- CBR1: null, homozygous diploid, systematic mutation set PMID:36188298
- CCZ1: null, homozygous diploid, systematic mutation set PMID:36188298
- CDC26: null, homozygous diploid, systematic mutation set PMID:36188298
- CDC50: null, homozygous diploid, systematic mutation set PMID:36188298
- CKA2: null, homozygous diploid, systematic mutation set PMID:36188298
- CKB1: null, homozygous diploid, systematic mutation set PMID:36188298
- CKI1: null, homozygous diploid, systematic mutation set PMID:36188298
- CLD1: null, homozygous diploid, systematic mutation set PMID:36188298
- COA6: null, homozygous diploid, systematic mutation set PMID:36188298
- COG5: null, homozygous diploid, systematic mutation set PMID:36188298
- COG6: null, homozygous diploid, systematic mutation set PMID:36188298
- COG7: null, homozygous diploid, systematic mutation set PMID:36188298
- COG8: null, homozygous diploid, systematic mutation set PMID:36188298
- COX6: null, homozygous diploid, systematic mutation set PMID:36188298
- CPR5: null, homozygous diploid, systematic mutation set PMID:36188298
- CPR8: null, homozygous diploid, systematic mutation set PMID:36188298
- CSM1: null, homozygous diploid, systematic mutation set PMID:36188298
- CSM4: null, homozygous diploid, systematic mutation set PMID:36188298
- CTF19: null, homozygous diploid, systematic mutation set PMID:36188298
- CTP1: null, homozygous diploid, systematic mutation set PMID:36188298
- CUS2: null, homozygous diploid, systematic mutation set PMID:36188298
- DAK2: null, homozygous diploid, systematic mutation set PMID:36188298
- DCR2: null, homozygous diploid, systematic mutation set PMID:36188298
- DFG16: null, homozygous diploid, systematic mutation set PMID:36188298
- DMA1: null, homozygous diploid, systematic mutation set PMID:36188298
- DOM34: null, homozygous diploid, systematic mutation set PMID:36188298
- DPL1: null, homozygous diploid, systematic mutation set PMID:36188298
- DRS2: null, homozygous diploid, systematic mutation set PMID:36188298
- DUN1: null, homozygous diploid, systematic mutation set PMID:36188298
- ECM29: null, homozygous diploid, systematic mutation set PMID:36188298
- ECM32: null, homozygous diploid, systematic mutation set PMID:36188298
- ELM1: null, homozygous diploid, systematic mutation set PMID:36188298
- ELO2: null, homozygous diploid, systematic mutation set PMID:36188298
- ELP6: null, homozygous diploid, systematic mutation set PMID:36188298
- EMC6: null, homozygous diploid, systematic mutation set PMID:36188298
- ENV11: null, homozygous diploid, systematic mutation set PMID:36188298
- ENV9: null, homozygous diploid, systematic mutation set PMID:36188298
- ERG4: null, homozygous diploid, systematic mutation set PMID:36188298
- ESC2: null, homozygous diploid, systematic mutation set PMID:36188298
- ETT1: null, homozygous diploid, systematic mutation set PMID:36188298
- FIS1: null, homozygous diploid, systematic mutation set PMID:36188298
- FMC1: null, homozygous diploid, systematic mutation set PMID:36188298
- FMP52: null, homozygous diploid, systematic mutation set PMID:36188298
- FYV1: null, homozygous diploid, systematic mutation set PMID:36188298
- GCS1: null, homozygous diploid, systematic mutation set PMID:36188298
- GET4: null, homozygous diploid, systematic mutation set PMID:36188298
- GGA2: null, homozygous diploid, systematic mutation set PMID:36188298
- GLN3: null, homozygous diploid, systematic mutation set PMID:36188298
- GLO3: null, homozygous diploid, systematic mutation set PMID:36188298
- GVP36: null, homozygous diploid, systematic mutation set PMID:36188298
- GYP1: null, homozygous diploid, systematic mutation set PMID:36188298
- HAC1: null, homozygous diploid, systematic mutation set PMID:36188298
- HBS1: null, homozygous diploid, systematic mutation set PMID:36188298
- HHT2: null, homozygous diploid, systematic mutation set PMID:36188298
- HIS6: null, homozygous diploid, systematic mutation set PMID:36188298
- HMT1: null, homozygous diploid, systematic mutation set PMID:36188298
- HRD3 (ubiquitin ligase complex subunit HRD3): null, homozygous diploid, systematic mutation set PMID:36188298
- HSL7 (protein arginine N-methyltransferase): null, homozygous diploid, systematic mutation set PMID:36188298
- HSV2: null, homozygous diploid, systematic mutation set PMID:36188298
- HUA1: null, homozygous diploid, systematic mutation set PMID:36188298
- HVG1: null, homozygous diploid, systematic mutation set PMID:36188298
- IAT4: null, homozygous diploid, systematic mutation set PMID:36188298
- ICE2: null, homozygous diploid, systematic mutation set PMID:36188298
- IKI3: null, homozygous diploid, systematic mutation set PMID:36188298
- IRC13: null, homozygous diploid, systematic mutation set PMID:36188298
- IRC14: null, homozygous diploid, systematic mutation set PMID:36188298
- IRS4: null, homozygous diploid, systematic mutation set PMID:36188298
- JID1: null, homozygous diploid, systematic mutation set PMID:36188298
- JJJ2: null, homozygous diploid, systematic mutation set PMID:36188298
- KIP2: null, homozygous diploid, systematic mutation set PMID:36188298
- KRE1 (Kre1p): null, homozygous diploid, systematic mutation set PMID:36188298
- KSH1: null, homozygous diploid, systematic mutation set PMID:36188298
- LAM5: null, homozygous diploid, systematic mutation set PMID:36188298
- LAP3 (bleomycin hydrolase): null, homozygous diploid, systematic mutation set PMID:36188298
- LCB3: null, homozygous diploid, systematic mutation set PMID:36188298
- LDB18: null, homozygous diploid, systematic mutation set PMID:36188298
- LRS4: null, homozygous diploid, systematic mutation set PMID:36188298
- LSC2: null, homozygous diploid, systematic mutation set PMID:36188298
- MAF1: null, homozygous diploid, systematic mutation set PMID:36188298
- MDJ1: null, homozygous diploid, systematic mutation set PMID:36188298
- MED1: null, homozygous diploid, systematic mutation set PMID:36188298
- MET12: null, homozygous diploid, systematic mutation set PMID:36188298
- MET30: null, homozygous diploid, systematic mutation set PMID:36188298
- MMS2: null, homozygous diploid, systematic mutation set PMID:36188298
- MOG1: null, homozygous diploid, systematic mutation set PMID:36188298
- MPF1: null, homozygous diploid, systematic mutation set PMID:36188298
- MRL1: null, homozygous diploid, systematic mutation set PMID:36188298
- MRPL25 (mitochondrial 54S ribosomal protein mL59 MRPL25): null, homozygous diploid, systematic mutation set PMID:36188298
- MRX21 (Mrx21p): null, homozygous diploid, systematic mutation set PMID:36188298
- MSO1 (Mso1p): null, homozygous diploid, systematic mutation set PMID:36188298
- MUD2: null, homozygous diploid, systematic mutation set PMID:36188298
- MUP1: null, homozygous diploid, systematic mutation set PMID:36188298
- MVP1: null, homozygous diploid, systematic mutation set PMID:36188298
- MYG1: null, homozygous diploid, systematic mutation set PMID:36188298
- NAM2: null, homozygous diploid, systematic mutation set PMID:36188298
- NHX1: null, homozygous diploid, systematic mutation set PMID:36188298
- NOT3: null, homozygous diploid, systematic mutation set PMID:36188298
- NSG1: null, homozygous diploid, systematic mutation set PMID:36188298
- NUM1: null, homozygous diploid, systematic mutation set PMID:36188298
- NUP170: null, homozygous diploid, systematic mutation set PMID:36188298
- NUP53: null, homozygous diploid, systematic mutation set PMID:36188298
- OMS1: null, homozygous diploid, systematic mutation set PMID:36188298
- OSW7: null, homozygous diploid, systematic mutation set PMID:36188298
- OYE2: null, homozygous diploid, systematic mutation set PMID:36188298
- PAC2: null, homozygous diploid, systematic mutation set PMID:36188298
- PBP1: null, homozygous diploid, systematic mutation set PMID:36188298
- PCT1: null, homozygous diploid, systematic mutation set PMID:36188298
- PDC1: null, homozygous diploid, systematic mutation set PMID:36188298
- PDE2: null, homozygous diploid, systematic mutation set PMID:36188298
- PDL32: null, homozygous diploid, systematic mutation set PMID:36188298
- PDX3 (pyridoxamine-phosphate oxidase PDX3): null, homozygous diploid, systematic mutation set PMID:36188298
- PEX30: null, homozygous diploid, systematic mutation set PMID:36188298
- PFA4: null, homozygous diploid, systematic mutation set PMID:36188298
- PHO81 (Pho81p): null, homozygous diploid, systematic mutation set PMID:36188298
- PMC1 (calcium-transporting ATPase PMC1): null, homozygous diploid, systematic mutation set PMID:36188298
- PMR1: null, homozygous diploid, systematic mutation set PMID:36188298
- PRB1: null, homozygous diploid, systematic mutation set PMID:36188298
- PRE1: null, homozygous diploid, systematic mutation set PMID:36188298
- PRK1: null, homozygous diploid, systematic mutation set PMID:36188298
- PSY2: null, homozygous diploid, systematic mutation set PMID:36188298
- QCR8: null, homozygous diploid, systematic mutation set PMID:36188298
- RAD23: null, homozygous diploid, systematic mutation set PMID:36188298
- RAD61: null, homozygous diploid, systematic mutation set PMID:36188298
- RCI37: null, homozygous diploid, systematic mutation set PMID:36188298
- RCK2: null, homozygous diploid, systematic mutation set PMID:36188298
- RCY1: null, homozygous diploid, systematic mutation set PMID:36188298
- RFM1: null, homozygous diploid, systematic mutation set PMID:36188298
- RIC1: null, homozygous diploid, systematic mutation set PMID:36188298
- RIM1: null, homozygous diploid, systematic mutation set PMID:36188298
- RIM20: null, homozygous diploid, systematic mutation set PMID:36188298
- RIM21: null, homozygous diploid, systematic mutation set PMID:36188298
- RIM9: null, homozygous diploid, systematic mutation set PMID:36188298
- RMD8 (Rmd8p): null, homozygous diploid, systematic mutation set PMID:36188298
- ROM2: null, homozygous diploid, systematic mutation set PMID:36188298
- RPL13A: null, homozygous diploid, systematic mutation set PMID:36188298
- RPL16A: null, homozygous diploid, systematic mutation set PMID:36188298
- RPL21B: null, homozygous diploid, systematic mutation set PMID:36188298
- RPL23A: null, homozygous diploid, systematic mutation set PMID:36188298
- RPL24A: null, homozygous diploid, systematic mutation set PMID:36188298
- RPL24B: null, homozygous diploid, systematic mutation set PMID:36188298
- RPL33B: null, homozygous diploid, systematic mutation set PMID:36188298
- RPL34B: null, homozygous diploid, systematic mutation set PMID:36188298
- RPL37B: null, homozygous diploid, systematic mutation set PMID:36188298
- RPL39: null, homozygous diploid, systematic mutation set PMID:36188298
- RPL40A: null, homozygous diploid, systematic mutation set PMID:36188298
- RPL6A: null, homozygous diploid, systematic mutation set PMID:36188298
- RPL8A: null, homozygous diploid, systematic mutation set PMID:36188298
- RPP2A: null, homozygous diploid, systematic mutation set PMID:36188298
- RPS0A: null, homozygous diploid, systematic mutation set PMID:36188298
- RPS11A: null, homozygous diploid, systematic mutation set PMID:36188298
- RPS11B: null, homozygous diploid, systematic mutation set PMID:36188298
- RPS16B: null, homozygous diploid, systematic mutation set PMID:36188298
- RPS19A: null, homozygous diploid, systematic mutation set PMID:36188298
- RPS1A: null, homozygous diploid, systematic mutation set PMID:36188298
- RPS24A: null, homozygous diploid, systematic mutation set PMID:36188298
- RPS29B: null, homozygous diploid, systematic mutation set PMID:36188298
- RPS30B: null, homozygous diploid, systematic mutation set PMID:36188298
- RPS6A: null, homozygous diploid, systematic mutation set PMID:36188298
- RRG8: null, homozygous diploid, systematic mutation set PMID:36188298
- RSA3: null, homozygous diploid, systematic mutation set PMID:36188298
- RSM24: null, homozygous diploid, systematic mutation set PMID:36188298
- RTT10: null, homozygous diploid, systematic mutation set PMID:36188298
- RTT102 (Rtt102p): null, homozygous diploid, systematic mutation set PMID:36188298
- SAC7: null, homozygous diploid, systematic mutation set PMID:36188298
- SAM1: null, homozygous diploid, systematic mutation set PMID:36188298
- SEC22: null, homozygous diploid, systematic mutation set PMID:36188298
- SGS1: null, homozygous diploid, systematic mutation set PMID:36188298
- SKI3: null, homozygous diploid, systematic mutation set PMID:36188298
- SLC1: null, homozygous diploid, systematic mutation set PMID:36188298
- SLM1: null, homozygous diploid, systematic mutation set PMID:36188298
- SLM3: null, homozygous diploid, systematic mutation set PMID:36188298
- SNG1: null, homozygous diploid, systematic mutation set PMID:36188298
- SNL1: null, homozygous diploid, systematic mutation set PMID:36188298
- SNX4 (Snx4p): null, homozygous diploid, systematic mutation set PMID:36188298
- SPO11: null, homozygous diploid, systematic mutation set PMID:36188298
- SPO22: null, homozygous diploid, systematic mutation set PMID:36188298
- SQS1: null, homozygous diploid, systematic mutation set PMID:36188298
- SRP40: null, homozygous diploid, systematic mutation set PMID:36188298
- SSO2: null, homozygous diploid, systematic mutation set PMID:36188298
- SUM1: null, homozygous diploid, systematic mutation set PMID:36188298
- SVF1: null, homozygous diploid, systematic mutation set PMID:36188298
- SYS1: null, homozygous diploid, systematic mutation set PMID:36188298
- TDA5: null, homozygous diploid, systematic mutation set PMID:36188298
- THI22: null, homozygous diploid, systematic mutation set PMID:36188298
- THI6: null, homozygous diploid, systematic mutation set PMID:36188298
- THR4: null, homozygous diploid, systematic mutation set PMID:36188298
- TIM13: null, homozygous diploid, systematic mutation set PMID:36188298
- TLG2: null, homozygous diploid, systematic mutation set PMID:36188298
- TMA46: null, homozygous diploid, systematic mutation set PMID:36188298
- TOM1: null, homozygous diploid, systematic mutation set PMID:36188298
- TOP1: null, homozygous diploid, systematic mutation set PMID:36188298
- TPK1: null, homozygous diploid, systematic mutation set PMID:36188298
- TPM1: null, homozygous diploid, systematic mutation set PMID:36188298
- TPS1: null, homozygous diploid, systematic mutation set PMID:36188298
- TRM2: null, homozygous diploid, systematic mutation set PMID:36188298
- TUS1: null, homozygous diploid, systematic mutation set PMID:36188298
- TVP15: null, homozygous diploid, systematic mutation set PMID:36188298
- UBP2: null, homozygous diploid, systematic mutation set PMID:36188298
- UBP3: null, homozygous diploid, systematic mutation set PMID:36188298
- UBP8: null, homozygous diploid, systematic mutation set PMID:36188298
- URA2: null, homozygous diploid, systematic mutation set PMID:36188298
- VAC7: null, homozygous diploid, systematic mutation set PMID:36188298
- VIP1: null, homozygous diploid, systematic mutation set PMID:36188298
- VPS20: null, homozygous diploid, systematic mutation set PMID:36188298
- VPS25: null, homozygous diploid, systematic mutation set PMID:36188298
- VPS30: null, homozygous diploid, systematic mutation set PMID:36188298
- VPS35: null, homozygous diploid, systematic mutation set PMID:36188298
- VPS38 (Vps38p): null, homozygous diploid, systematic mutation set PMID:36188298
- VPS45: null, homozygous diploid, systematic mutation set PMID:36188298
- VPS51: null, homozygous diploid, systematic mutation set PMID:36188298
- VPS52: null, homozygous diploid, systematic mutation set PMID:36188298
- VPS61: null, homozygous diploid, systematic mutation set PMID:36188298
- VPS63: null, homozygous diploid, systematic mutation set PMID:36188298
- VPS69: null, homozygous diploid, systematic mutation set PMID:36188298
- WHI2 (Whi2p): null, homozygous diploid, systematic mutation set PMID:36188298
- YAK1: null, homozygous diploid, systematic mutation set PMID:36188298
- YBL100C: null, homozygous diploid, systematic mutation set PMID:36188298
- YBR287W: null, homozygous diploid, systematic mutation set PMID:36188298
- YCR050C: null, homozygous diploid, systematic mutation set PMID:36188298
- YDL068W: null, homozygous diploid, systematic mutation set PMID:36188298
- YDR029W: null, homozygous diploid, systematic mutation set PMID:36188298
- YDR444W: null, homozygous diploid, systematic mutation set PMID:36188298
- YDR455C: null, homozygous diploid, systematic mutation set PMID:36188298
- YEA4: null, homozygous diploid, systematic mutation set PMID:36188298
- YEF1: null, homozygous diploid, systematic mutation set PMID:36188298
- YFR035C: null, homozygous diploid, systematic mutation set PMID:36188298
- YFR057W (uncharacterized protein): null, homozygous diploid, systematic mutation set PMID:36188298
- YGR064W: null, homozygous diploid, systematic mutation set PMID:36188298
- YGR164W: null, homozygous diploid, systematic mutation set PMID:36188298
- YGR259C: null, homozygous diploid, systematic mutation set PMID:36188298
- YIL001W (uncharacterized protein): null, homozygous diploid, systematic mutation set PMID:36188298
- YIL032C: null, homozygous diploid, systematic mutation set PMID:36188298
- YJL135W: null, homozygous diploid, systematic mutation set PMID:36188298
- YJL215C: null, homozygous diploid, systematic mutation set PMID:36188298
- YJR079W: null, homozygous diploid, systematic mutation set PMID:36188298
- YKE4: null, homozygous diploid, systematic mutation set PMID:36188298
- YLR374C: null, homozygous diploid, systematic mutation set PMID:36188298
- YLR415C: null, homozygous diploid, systematic mutation set PMID:36188298
- YMR114C: null, homozygous diploid, systematic mutation set PMID:36188298
- YMR135W-A: null, homozygous diploid, systematic mutation set PMID:36188298
- YNL109W: null, homozygous diploid, systematic mutation set PMID:36188298
- YOR139C: null, homozygous diploid, systematic mutation set PMID:36188298
- YOR277C: null, homozygous diploid, systematic mutation set PMID:36188298
- YOR300W: null, homozygous diploid, systematic mutation set PMID:36188298
- YOR309C: null, homozygous diploid, systematic mutation set PMID:36188298
- YPL080C: null, homozygous diploid, systematic mutation set PMID:36188298
- YPL205C: null, homozygous diploid, systematic mutation set PMID:36188298
- YPR1: null, homozygous diploid, systematic mutation set PMID:36188298
- YPR146C: null, homozygous diploid, systematic mutation set PMID:36188298
- YPT6: null, homozygous diploid, systematic mutation set PMID:36188298
- YSC83 (Ysc83p): null, homozygous diploid, systematic mutation set PMID:36188298
- ZIP1: null, homozygous diploid, systematic mutation set PMID:36188298
